# TSC1

Organism: Homo sapiens
Source: Harmonizome dataset Pathway Commons Protein-Protein Interactions
Set type: interacting protein
Association: protein-protein associations from low-throughput or high-throughput protein-protein interaction data
Measurement: association by data aggregation

tuberous sclerosis 1. This gene encodes a growth inhibitory protein thought to play a role in the stabilization of tuberin. Mutations in this gene have been associated with tuberous sclerosis. Alternative splicing results in multiple transcript variants. [provided by RefSeq, Jun 2009] (NCBI Entrez Gene Database, 7248)

Genes (606):
TBC1D10B ERBB3 PRMT6 CDC23 AKT1S1 DYNC1LI1 FAM53C MAP2K4 PTPN6 SFT2D2 BAD BCAR1 STXBP3 YWHAZ RHOT1 RHEB SEH1L CSNK2A2 STX4 AFDN SYNJ2BP ATP6V1A KHDRBS1 ARL8B COPZ1
SRGAP2 LMO7 STARD7 LRBA ERGIC1 VPS29 CDK11A AKT1 DDB1 HDAC4 KLC3 PHLDA3 DCAF7 SNX15 HTT ARFRP1 EGFR TSG101 USO1 XPO7 MSN PTPN14 RAP1A DEPTOR MNAT1
PDS5A PPP2R2A EXOC6 MAST3 PRKAA2 ATP6V0C GSPT1 ANAPC7 RAB5A ACTA2 GTPBP1 GALC SGK3 RAB20 NKIRAS2 ROCK1 RPS6KA1 STAT5A RHOA AMBRA1 EXOC7 MON2 RAB1B NSF ARL6IP1
SEC61A1 RALA CALR RUFY1 LARP1 UBC VAC14 SNX12 SNF8 TBC1D1 VPS18 WASHC4 NRAS PHLDA2 ARL2 SH3GL2 PAK4 ETS1 STX18 NF1 RAB9A CISD2 RPS6KA4 DOCK5 DOCK1
PLEKHF2 AP3D1 YWHAE SPC25 VPS26A AXIN1 GOLGA7 RUBCN PTOV1 RAB8A ERBIN CSNK1A1 AGK RBX1 RAB2A PDZD11 KDM1A URGCP RASSF7 USE1 HOOK1 SCFD2 YWHAQ SNX7 TRAPPC5
GNA11 ARFGEF1 MAPKAP1 SEL1L RDX CLASP1 SCARB2 LEMD3 LIMA1 YWHAG PAM SNAPIN STOML2 OSBPL11 MYOF CHEK1 MAST2 SEPTIN8 CKAP5 ATG3 ATP6V1D STAT5B VTA1 AP2M1 ANXA9
VPS45 AP2A2 ELMO3 ID3 PPT1 RAB7A MAPKAPK2 AKT2 CRTC1 PRKCI PCYOX1 PARD3 LIN7C TMED1 TRABD EXOC2 ARCN1 ARHGAP8 TRAPPC3 PLA2G4A NF2 ATXN1 VPS33A SIGMAR1 CIB1
STXBP2 TIAM1 KLC1 HAUS1 VRK1 NEDD1 SMC1A VPS37B RHOF PRKAR2A CSNK1D VPS25 SNX8 CIAO1 PIK3R4 PRKAB1 KLC4 TAGLN2 BRAF ILK VPS51 PSAP NIBAN2 VAMP8 ARAP3
ABLIM1 MAP2K3 SNX13 SEC31A PITPNM1 IRS2 TAOK3 STX17 FBXW5 SLC25A6 MAPK8 CCNB1 TBC1D9B AKT3 XPO4 MAD2L1 UNC93B1 PMF1 PPP2R1B CLN5 ARHGAP18 YWHAB DTNBP1 SMAD4 COPB2
CCND1 PKP2 RICTOR STAM RAB18 EXOC5 WLS PRKAA1 KIF11 RUBCNL RAB21 RAB11FIP1 RAB11FIP2 DZIP3 ABI1 FERMT1 CLCN7 ARL5A NDUFB10 VAMP3 VPS39 ZWINT MAPK1 EIF4E2 DGKQ
NCSTN AFG3L2 ZFP36L2 PTK2B ECSIT PLEKHA1 RAB35 VPS36 AP3M1 RAB43 LYN PLIN3 EXOC8 SCYL1 PGAM5 CDC42 SMAD2 EXPH5 RHOT2 SH3GLB2 RSU1 SEC61G VPS28 WASHC5 GOPC
CDIPT VPS35 CLPB NAPG MAPK3 LSR GPRC5A PARD6B ARHGEF2 JAK1 ATP6V1C2 PRKCZ SNAP23 AP2B1 ARHGEF10L PITPNA BLOC1S2 PSEN1 TRIP11 TGFBRAP1 PDRG1 PRKAG3 CD63 GSK3B KIF23
CAB39 BECN1 COG3 AP2A1 FGD4 STK39 MTOR CALM1 LAMTOR3 OSBPL3 NEU1 EZR NAGLU MARK3 DUSP3 ATG14 SNTB2 GOLPH3 SNX3 SEPTIN7 RASSF8 DNM1L CLTA ARFGEF2 GRTP1
MARK2 ATR SEPTIN11 ABR SCAMP4 DCTN2 STK38 TBC1D15 PLEK2 SNX14 DENND4A RAB3GAP2 EPB41L2 PTPN1 CDKN1B SACM1L YKT6 STEAP3 ACSF2 ZWILCH MOSPD2 SEC22B SDF4 MCM2 SNX5
MVP NUDC ACTA1 PRKAB2 COPE ESR1 RABEP1 GOSR1 BNIP1 RIC8A SYK MAP2K2 CDC42BPG MOB1B SNX2 FTH1 TAOK1 XPOT HBA2 SELENBP1 CGN ZW10 CPLX1 OSBP TLN1
ATP6V1H VASP STX12 PPP1CA KIF1C TBC1D4 RHOG MAP1S PICK1 CHP1 RANBP1 AP3S1 DYNLRB1 IST1 ARHGEF1 STAT3 CDK1 ARHGAP17 ATP6V1B2 CTSA RAP2B OSBPL8 TJP2 WASH2P CDK18
NEK9 BIN1 ACAP2 USP9X KIF1B EXOC3 VPS11 HSPA8 GNAQ PIH1D1 YIF1A MLST8 CLASP2 SNX1 SKP1 SHROOM2 MAPK13 TNFAIP8 DIAPH1 ITPK1 RAB5B REPS1 HOOK2 EPB41L5 GBA1
PRKAG1 ANXA6 RASA1 FIG4 VPS52 SH2D3A TTI1 STAT1 AP3B1 EHD4 CEP250 TM9SF1 NEFL SHD VAPB SCAMP3 FOXO3 LAMP1 GOLT1B GOLIM4 SNX27 EXOC1 APPL2 STX7 PTPN9
ARF6 VAPA RPS6KA3 PACSIN2 TELO2 COPB1 GM2A SLC27A4 TXLNA DYNLL1 RAB1A CUX1 LAMP2 BLOC1S4 ZFPL1 LANCL1 TAP2 KNTC1 NAAA TTC19 BEX3 PDS5B ACTB DYNC1I2 PRKAG2
SDCCAG8 CASK YWHAH SMC3 WDFY3 ARL15 SNAP29 ARHGAP1 OXSR1 UVRAG SMC4 SH3BP1 RIN1 RABL2A RPAP3 RRAS GBF1 SNX6 RMND1 TRAPPC4 ANKFY1 HAUS3 BCAP31 TAP1 DAPK1
TUBGCP2 PCTP RAB13 WDFY1 SNX17 HGS FGD3 SH3GLB1 PFKFB2 SUGT1 COG4 CUL4A RAB25 EHD1 GOSR2 HDAC7 RRAS2 PIK3C3 TSC2 USP8 EXOC4 DOP1B RPS6KA5 STX3 RAF1
HLA-B RB1 SNX4 GAPVD1 COG5 SEPTIN10 ATP6V1E1 DOCK7 SEPTIN9 KIF5B TNK1 GDI2 CDC42BPB TRIM28 FNBP1L KLC2 BAIAP2 ERGIC2 PTK2 RAP1GDS1 RALB TBC1D17 GOLPH3L PTP4A1 HIP1R
PRKDC TBC1D7 MAPK14 CDK5 VPS33B FLII HIP1 PLK1 NGFR MAP3K2 PIK3R1 RINT1 MVB12A IKBKB SNX9 EPHB2 HAX1 SCAMP1 MYO6 SFPQ IRF9 NADK BLOC1S1 PDZD8 ARAF
PDCD4 VPS16 STX5 GADD45GIP1 SEPTIN2 KSR1 CDC42SE2 RAC1 LSG1 NAPA ARHGEF26 ERLIN2 C1QBP RANGAP1 ADRM1 NEK6 STAT6 SEC61B SCAMP2 RAB11FIP5 NRBF2 EIF3F SLC30A9 PRR5 CHMP6
TP53BP2 REEP1 DYNC1LI2 AP1S1 PPM1B NCAPG

Link: http://www.ncbi.nlm.nih.gov/gene/7248
